Gene list: Decreased Circulating Free Fatty Acids Level MP:0002702
Species: Mus musculus
Database: Enrichr library MGI Mammalian Phenotype Level 4 2024
Set type: genes associated with a phenotype
Resource: http://www.informatics.jax.org/

Genes (106):
- Ahsg (alpha-2-HS-glycoprotein)
- Crebbp (CREB binding protein)
- Ucp1 (uncoupling protein 1 (mitochondrial, proton carrier))
- Mier1 (MEIR1 treanscription regulator)
- Prep (prolyl endopeptidase)
- Rarres2 (retinoic acid receptor responder (tazarotene induced) 2)
- CCL13
- Ncoa3 (nuclear receptor coactivator 3)
- Ncald (neurocalcin delta)
- Dusp1 (dual specificity phosphatase 1)
- C3 (complement component 3)
- Pparg (peroxisome proliferator activated receptor gamma)
- Nuak2 (NUAK family, SNF1-like kinase, 2)
- Slc27a5 (solute carrier family 27 (fatty acid transporter), member 5)
- Sar1b (secretion associated Ras related GTPase 1B)
- Pitx3 (paired-like homeodomain transcription factor 3)
- Lipe (lipase E, hormone sensitive type)
- Hnf4a (hepatic nuclear factor 4, alpha)
- Acot13 (acyl-CoA thioesterase 13)
- Igf2bp2 (insulin-like growth factor 2 mRNA binding protein 2)
- Bcat2 (branched chain aminotransferase 2, mitochondrial)
- Rint1 (RAD50 interactor 1)
- Ccny (cyclin Y)
- Slc6a3 (solute carrier family 6 (neurotransmitter transporter, dopamine), member 3)
- Angptl3 (angiopoietin-like 3)
- Osm (oncostatin M)
- Sec24a (SEC24 homolog A, COPII coat complex component)
- Cldn12 (claudin 12)
- Palb2 (partner and localizer of BRCA2)
- Foxo1 (forkhead box O1)
- Nr1h4 (nuclear receptor subfamily 1, group H, member 4)
- Ppargc1b (peroxisome proliferative activated receptor, gamma, coactivator 1 beta)
- Mir22 (microRNA 22)
- Cc2d1b (coiled-coil and C2 domain containing 1B)
- Inpp5k (inositol polyphosphate 5-phosphatase K)
- Pon3 (paraoxonase 3)
- Slc2a4 (solute carrier family 2 (facilitated glucose transporter), member 4)
- Apoa2 (apolipoprotein A-II)
- Ppm1l (protein phosphatase 1 (formerly 2C)-like)
- Cidec (cell death-inducing DFFA-like effector c)
- Kif26b (kinesin family member 26B)
- Lpin2 (lipin 2)
- Ap4e1 (adaptor-related protein complex AP-4, epsilon 1)
- Cyb5d1 (cytochrome b5 domain containing 1)
- Sorbs2 (sorbin and SH3 domain containing 2)
- Nsun2 (NOL1/NOP2/Sun domain family member 2)
- Adra1b (adrenergic receptor, alpha 1b)
- Pycr1 (pyrroline-5-carboxylate reductase 1)
- Cldn19 (claudin 19)
- Plin2 (perilipin 2)
- Bloc1s2 (biogenesis of lysosomal organelles complex-1, subunit 2)
- Ceacam16 (CEA cell adhesion molecule 16)
- Mmp8 (matrix metallopeptidase 8)
- C1qtnf1 (C1q and tumor necrosis factor related protein 1)
- Ucp3 (uncoupling protein 3 (mitochondrial, proton carrier))
- Stard10 (StAR related lipid transfer domain containing 10)
- Rnf169 (ring finger protein 169)
- Rpa1 (replication protein A1)
- Scp2 (sterol carrier protein 2, liver)
- Dnajc15 (DnaJ heat shock protein family (Hsp40) member C15)
- Crbn (cereblon)
- Pnpla2 (patatin-like phospholipase domain containing 2)
- Ctf1 (cardiotrophin 1)
- Ehd2 (EH-domain containing 2)
- Fgl1 (fibrinogen-like protein 1)
- Inppl1 (inositol polyphosphate phosphatase-like 1)
- Cacna2d3 (calcium channel, voltage-dependent, alpha2/delta subunit 3)
- Or4m1 (olfactory receptor family 4 subfamily M member 1)
- Diaph3 (diaphanous related formin 3)
- Actb (actin, beta)
- Resp18 (regulated endocrine-specific protein 18)
- Dop1b (DOP1 leucine zipper like protein B)
- Krt7 (keratin 7)
- Irf8 (interferon regulatory factor 8)
- Tpgs2 (tubulin polyglutamylase complex subunit 2)
- Ces1g (carboxylesterase 1G)
- Fgf21 (fibroblast growth factor 21)
- Asxl1 (ASXL transcriptional regulator 1)
- C5ar1 (complement component 5a receptor 1)
- Agpat2 (1-acylglycerol-3-phosphate O-acyltransferase 2)
- Chn1 (chimerin 1)
- Dip2b (disco interacting protein 2 homolog B)
- Dgat2 (diacylglycerol O-acyltransferase 2)
- Acacb (acetyl-Coenzyme A carboxylase beta)
- Hspb3 (heat shock protein family B (small) member 3)
- Bscl2 (BSCL2 lipid droplet biogenesis associated, seipin)
- Snf8 (SNF8, ESCRT-II complex subunit, homolog (S. cerevisiae))
- Cebpb (CCAAT/enhancer binding protein beta)
- Adck2 (aarF domain containing kinase 2)
- Chd7 (chromodomain helicase DNA binding protein 7)
- Crhr2 (corticotropin releasing hormone receptor 2)
- Ska2 (spindle and kinetochore associated complex subunit 2)
- Snrk (SNF related kinase)
- Scube3 (signal peptide, CUB domain, EGF-like 3)
- Rock2 (Rho-associated coiled-coil containing protein kinase 2)
- Phyh (phytanoyl-CoA hydroxylase)
- Zbtb32 (zinc finger and BTB domain containing 32)
- Dbn1 (drebrin 1)
- Mlxipl (MLX interacting protein-like)
- Cbl (Cbl proto-oncogene)
- Cideb (cell death-inducing DNA fragmentation factor, alpha subunit-like effector B)
- Rfc1 (replication factor C (activator 1) 1)
- Emid1 (EMI domain containing 1)
- Dpy19l3 (dpy-19 like C-mannosyltransferase 3)
- Cenpo (centromere protein O)
- C3ar1 (complement component 3a receptor 1)
